PIP3(18:0/16:1(9Z))
Homo sapiens, Harmonizome dataset HMDB Metabolites of Enzymes

Link: http://www.hmdb.ca/metabolites/HMDB10151
Set type: metabolite
Association: protein-metabolite associations by manual literature curation
Measurement: association by literature curation

Genes (81):
INPP5D, PTEN, ATP8B3, PIGU, PIGT, PTDSS1, PLCG1, PITPNC1, PIK3C3, PIGF, ATP11C, PLEKHA8, PITPNB, PLSCR3, PLCH1, PIGS, PITPNM2, PTDSS2, PISD, PIGH, ACAP1, PIGB, PLCB1, PIK3CG, PIK3CD,
CAVIN2, ATP8A1, PLA1A, ATP8B4, PIGV, PIGY, PIK3CB, PLCZ1, PLSCR4, ATP8B2, PLCB4, PLCG2, ATP10A, PLCD1, ATP11B, PREX1, PLCB3, PIP4P2, PITPNA, TPTE2, PITPNM3, PLCD4, ATP10D, PLCB2, ASAP1,
ATP8B1, PLCXD1, PIGL, CNGA4, ATP10B, PITPNM1, PIGX, PLCE1, PLCXD3, PLTP, PLCD3, ATP11A, PIGA, PIGO, PLSCR5, PLSCR1, PIGW, INPPL1, PIGN, ATP9A, PLCH2, PIP4P1, ATP8A2, PIGC, PLCXD2,
PIGG, PIGM, PLSCR2, PIGQ, PIK3CA, PIGZ
